Organism: Schizosaccharomyces pombe
Source: PomBase single-locus phenotype annotations

Genes whose perturbation gives this phenotype (1):
- bqt1 (bouquet formation protein Bqt1): bqt1delta (deletion, microscopy) PMID:27889481

Phenotype: abnormal initial meiotic spindle pole body separation in meiosis I
A cellular process phenotype in which the initial release of duplicated spindle pole bodies that begins with the nucleation of microtubules from each SPB within the nucleus, and occurs as part of the first meiotic nuclear division, is abnormal.
Identifier: FYPO:0007080
Synonyms: abnormal initial meiotic spindle pole body separation in first meiotic nuclear division; abnormal initial mitotic SPB separation in meiosis I
Parent terms: is a abnormal meiosis I
Child terms with annotated genes: abolished initial meiotic spindle pole body separation in meiosis I (1)
